Gene list: neuroblastic tumors
Species: Homo sapiens
Database: Harmonizome dataset HPO Gene-Disease Associations
Description: Along with neuroblastomas, ganglioneuromas and ganglioneuroblastomas are collectively known as neuroblastic tumors. (Human Phenotype Ontology, HP_0004376)
Link: http://compbio.charite.de/hpoweb/showterm?id=HP:0004376
Set type: phenotype
Association: gene-phenotype associations by mapping disease genes to disease phenotypes
Measurement: association by data aggregation

Genes (23):
- ASCL1 (achaete-scute family bHLH transcription factor 1)
- BDNF (brain derived neurotrophic factor)
- BRAF (B-Raf proto-oncogene, serine/threonine kinase)
- EDN3 (endothelin 3)
- GABRD (gamma-aminobutyric acid type A receptor subunit delta)
- GDNF (glial cell derived neurotrophic factor)
- GPC3 (glypican 3)
- GPC4 (glypican 4)
- KCNAB2 (potassium voltage-gated channel subfamily A regulatory beta subunit 2)
- MLH1 (mutL homolog 1)
- MSH2 (mutS homolog 2)
- MSH6 (mutS homolog 6)
- NME1 (NME/NM23 nucleoside diphosphate kinase 1)
- PALB2 (partner and localizer of BRCA2)
- PHOX2B (paired like homeobox 2B)
- PMS2 (PMS1 homolog 2, mismatch repair system component)
- PRDM16 (PR/SET domain 16)
- PTPN11 (protein tyrosine phosphatase non-receptor type 11)
- RAF1 (Raf-1 proto-oncogene, serine/threonine kinase)
- RET (ret proto-oncogene)
- RUNX1 (RUNX family transcription factor 1)
- SDHB (succinate dehydrogenase complex iron sulfur subunit B)
- SKI (SKI proto-oncogene)
